Organism: Homo sapiens
Source: miEAA, NPInter mature

microRNAs (1):
- hsa-miR-6783-3p

microRNA set: hsa circ 0006427
